odontogenesis of dentin-containing tooth
Mus musculus, Gene Ontology annotations

The process whose specific outcome is the progression of a dentin-containing tooth over time, from its formation to the mature structure. A dentin-containing tooth is a hard, bony organ borne on the jaw or other bone of a vertebrate, and is composed mainly of dentin, a dense calcified substance, covered by a layer of enamel.

Identifier: GO:0042475
Synonyms: odontogenesis of dentine-containing teeth; odontogenesis of dentine-containing tooth
Parent terms: is a odontogenesis
Child terms with annotated genes: amelogenesis (28); dentinogenesis (6)
Aspect: biological process
Evidence codes: IBA biological aspect of ancestor; IDA direct assay; IEA electronic annotation; IEP expression pattern; IGI genetic interaction; IMP mutant phenotype; ISO sequence orthology; ISS sequence or structural similarity; NAS non-traceable author statement

Genes annotated directly (58):
- Acvr2a (activin receptor IIA): acts upstream of or within, IGI with Acvr2b PMID:16330774 | involved in, IEA
- Acvr2b (activin receptor IIB): acts upstream of or within, IMP PMID:11714685; IGI with Acvr2a PMID:16330774; IMP PMID:16330774 | involved in, IEA
- Amelx (amelogenin, X-linked): involved in, IEP PMID:16674683
- Amtn (amelotin): involved in, IEP PMID:16304441; IEA; IBA
- Ankrd11 (ankyrin repeat domain 11): acts upstream of or within, ISO
- Bax (BCL2-associated X protein): acts upstream of or within, IGI with Bcl2l11 PMID:15967824
- Bcl11b (B cell leukemia/lymphoma 11B): acts upstream of or within, IMP PMID:19251658
- Bcl2l11 (BCL2 like 11): acts upstream of or within, IGI with Bax PMID:15967824
- Bmp2 (bone morphogenetic protein 2): acts upstream of or within, IDA PMID:15525533
- Bmp4 (bone morphogenetic protein 4): acts upstream of or within, IDA PMID:15525533; IDA PMID:16179481; IGI with Sostdc1 PMID:16179481
- Bmp7 (bone morphogenetic protein 7): acts upstream of or within, IDA PMID:15525533
- Bmpr1a (bone morphogenetic protein receptor, type 1A): acts upstream of or within, IMP PMID:15716346
- Ccdc154 (coiled-coil domain containing 154): acts upstream of or within, IMP (occurs in tooth root) PMID:20121924
- Chuk (conserved helix-loop-helix ubiquitous kinase): acts upstream of or within, IMP PMID:14960276
- Ctnnb1 (catenin beta 1): acts upstream of or within, IMP PMID:15866165
- Dll1 (delta like canonical Notch ligand 1): involved in, NAS PMID:9882480
- Dlx1 (distal-less homeobox 1): acts upstream of or within, IGI with Dlx2 PMID:9187081
- Dlx2 (distal-less homeobox 2): acts upstream of or within, IGI with Dlx1 PMID:9187081
- Dlx3 (distal-less homeobox 3): acts upstream of or within, IMP PMID:22351765
- Eda (ectodysplasin-A): acts upstream of or within, IMP PMID:10610025; IMP PMID:5893447 | involved in, IBA; IEA; ISO
- Edar (ectodysplasin-A receptor): acts upstream of or within, IMP PMID:544312
- Edaradd (EDAR associated via death domain): acts upstream of or within, IMP PMID:14699584; IMP PMID:5893447
- Enam (enamelin): acts upstream of or within, IMP PMID:15271968
- Fgf10 (fibroblast growth factor 10): acts upstream of or within, IMP PMID:11062007; IMP PMID:11880361
- Fgf4 (fibroblast growth factor 4): acts upstream of or within, IDA PMID:12502739
- Foxc1 (forkhead box C1): involved in, ISS; IEA; ISO
- Foxi3 (forkhead box I3): involved in, ISS
- Fst (follistatin): acts upstream of or within, IMP PMID:15305290; IMP PMID:15525533
- Gli2 (GLI-Kruppel family member GLI2): acts upstream of or within, IGI with Gli3 PMID:9655803; IMP PMID:9655803
- Gli3 (GLI-Kruppel family member GLI3): acts upstream of or within, IGI with Gli2 PMID:9655803
- Hand1 (heart and neural crest derivatives expressed 1): acts upstream of or within, IGI with Hand2 PMID:17764670
- Hand2 (heart and neural crest derivatives expressed 2): acts upstream of or within, IGI with Hand1 PMID:17764670
- Hdac1 (histone deacetylase 1): involved in, IGI with Hdac2 PMID:21093383
- Hdac2 (histone deacetylase 2): involved in, IGI with Hdac1 PMID:21093383
- Itga6 (integrin alpha 6): acts upstream of or within, IMP PMID:16365040
- Jag2 (jagged 2): acts upstream of or within, IMP PMID:15721140
- Lama5 (laminin, alpha 5): acts upstream of or within, IMP PMID:16365040
- Lef1 (lymphoid enhancer binding factor 1): acts upstream of or within, IMP PMID:12502739; IMP PMID:15649466; IGI with Tcf7l2 PMID:17699607
- Lhx8 (LIM homeobox protein 8): acts upstream of or within, IMP PMID:12703558
- Lrp4 (low density lipoprotein receptor-related protein 4): acts upstream of or within, IMP PMID:17119023
- Lrp6 (low density lipoprotein receptor-related protein 6): acts upstream of or within, IMP PMID:5893447; IMP PMID:591875
- Msx1 (msh homeobox 1): involved in, IMP PMID:11369996; IEA; ISO
- Nf2 (neurofibromin 2): acts upstream of or within, IMP PMID:10887156
- Nfic (nuclear factor I/C): acts upstream of or within, IMP PMID:12529411
- Nkx2-3 (NK2 homeobox 3): acts upstream of or within, IMP PMID:12141427
- Odam (odontogenic, ameloblast asssociated): involved in, IBA; IEA
- Pdgfra (platelet derived growth factor receptor, alpha polypeptide): acts upstream of or within, IMP PMID:15543606
- Rogdi (rogdi homolog): involved in, IEA; ISO
- Runx2 (runt related transcription factor 2): acts upstream of or within, IMP PMID:15136142; IMP PMID:15668330
- Shh (sonic hedgehog signaling molecule): acts upstream of or within, IMP PMID:11044393
- Smo (smoothened, frizzled class receptor): acts upstream of or within, IMP PMID:12403705; IMP PMID:17199044
- Sostdc1 (sclerostin domain containing 1): acts upstream of or within, IGI with Bmp4 PMID:16179481; IMP PMID:16179481
- Tbx1 (T-box 1): acts upstream of or within, IMP PMID:19233155; IMP PMID:20816801
- Tcf7l2 (transcription factor 7 like 2, T cell specific, HMG box): acts upstream of or within, IGI with Lef1 PMID:17699607
- Traf6 (TNF receptor-associated factor 6): acts upstream of or within, IMP PMID:14699584
- Trp63 (transformation related protein 63): acts upstream of or within, IMP PMID:16410075; IMP PMID:16524929
- Wnt6 (WNT family member 6): involved in, IEA; ISO
- Wnt7b (WNT family member 7B): acts upstream of or within, IMP PMID:10781055

Genes annotated directly: involved in, IEA (8):
Ambn, Bsg, Gh, Tgfb1, Ctnna1, Ca2, Scn10a, Msx2

Further genes annotated to more specific terms (25):
Adgrf2 Ascl5 Atf2 Camp Cftr Cnnm4 Csf3r Dspp Fam20a Fam20c Foxo1 Itgb6 Klk4 Mmp20 Nectin1 Perp Ppara Relt Serpine1 Slc24a4 Slc4a2 Smpd3 Stim1 Tcirg1 Wdr72
